Organism: Homo sapiens
Source: GenCC gene-disease validity submissions

Genes (1):
- NUP160 (nucleoporin 160): limited (autosomal recessive, Ambry Genetics); moderate (autosomal recessive, ClinGen) PMID:30179222 PMID:30910934; strong (autosomal recessive, Labcorp Genetics (formerly Invitae)) PMID:30179222 PMID:30910934; strong (autosomal recessive, PanelApp Australia) PMID:30179222 PMID:30910934

Disease: nephrotic syndrome, type 19
Identifier: MONDO:0032582
